# Ectorhinal area/Layer 5

Organism: Mus musculus (genes given as human orthologs)
Source: Harmonizome dataset Allen Brain Atlas Adult Mouse Brain Tissue Gene Expression Profiles
Set type: tissue
Association: gene-tissue associations by differential expression of gene across tissues
Measurement: gene expression by in situ hybridization

High expression (797):
ERICH6, TRIM38, YWHAB, RXFP1, HUS1B, NUDT14, MINDY4, PRPF39, ROS1, ZC3H14, ZNF648, FERD3L, DNAH5, CD300LB, ECD, RPS27A, ALDOA, ARF1, DR1, UCHL5, SYP, CEACAM1, SLC10A3, IL1RAPL2, MYCT1,
CTRB2, PCLAF, POLR3H, BCDIN3D, CLDN9, AGBL4, CD44, WASHC3, LLGL2, BNIP3L, STRC, FANCD2, PHF1, LCLAT1, SEC22A, CDCA2, TIMM8B, LYSMD4, TBC1D19, TNNT3, PEX11A, BMAL2, DDX42, AKIRIN1, AGBL1,
CD40, NPM2, ASRGL1, CRACR2B, BYSL, LACTB, PAWR, TRRAP, EFR3A, SFXN3, MSTN, SPOUT1, MMADHC, WHR1, NPPC, SLC49A4, ATG4C, CENPH, TIMM21, DUSP26, RAB20, CTSG, GRM2, RSF1, LYAR,
HERC2, APBB1IP, CEMIP, TRPM8, KRT24, L3MBTL3, TVP23B, POLR1H, SLC10A7, UIMC1, GNA12, GPKOW, DNASE2B, LRWD1, TSPAN13, RP9, KPNA3, EHHADH, GTPBP1, URI1, ARFIP2, SBDS, BAIAP2L2, DSN1, SLC34A3,
PTEN, HAUS2, MDFIC, STUB1, BBIP1, AHRR, HNRNPUL2, USP13, ARFGAP3, CPPED1, DTX4, MSC, POLA2, UBIAD1, PCNP, ATAD1, HSPB6, DDX25, ZFYVE27, MAPK8, RALGAPA1, DDHD2, SLITRK1, ZC3H11A, CNEP1R1,
MAF1, MYO9B, RNASEH1, MAST3, OVOS2P, CREB3L4, MAPK14, BIRC7, GLIS1, RHBDF1, ORC4, DYM, FDXR, CASP7, NDEL1, CCDC28A, LRIT2, SLC17A5, AMZ2, UBXN2B, LRRN4, DCAF12, RBM39, ARV1, ADAM17,
YBX3, AFDN, ATP5MK, RALY, AGER, CLCN3, FAM124A, DCAF5, FBRSL1, SIRPA, ADCY8, GPD2, IRX6, POLR3C, C16orf96, TAF5L, PPEF1, CBY3, MCM7, LIMA1, FBXO41, ANGPT1, ACVR1B, CAV2, PCK2,
TRIM23, YIPF3, BCL9, SPINK5, FAM174A, CCDC122, ADAM7, DDX54, SMARCE1, PTCRA, TIMM44, NUCKS1, SUGCT, KRT1, IL12B, R3HCC1L, LACC1, WDR33, BNIP1, OSGIN2, RPH3AL, KRT82, CD207, BARX2, ASTL,
PRKAA2, LARS1, FAM110D, SYN1, ARL8B, DBT, C17orf58, DPP10, SSH1, VTI1A, ZNF428, KNSTRN, TCEAL6, PTRH1, SCN2A, TAS1R1, CLEC4F, MOB4, ZNF274, TMEM117, CAMK1G, CEP170B, SLC52A2, KIF27, SLC39A1,
CFAP52, CRK, ADAM15, ZNF236, STARD7, RSPH6A, API5, NFATC4, EFL1, ALG3, PI4KA, CEP95, SLC27A5, SKAP2, ZBTB33, HSH2D, JCAD, ASGR1, SNAPC5, ENDOV, DNAJC28, EPHA5, LHX2, LETM2, PIK3R5,
OTOL1, ANKRD42, ATG12, IFT38, RAD52, GOLM2, APEX1, CRLS1, FADD, GUCY1B1, ACAP1, LUZP2, NKAP, FOXN2, VPS26A, SOX30, ZBTB26, RTF1, ENOPH1, MRPL55, HS6ST3, MAN2B1, CNNM4, SLC6A7, KPNA6,
GNPTAB, MLLT10, WDR83, MALSU1, ZC3HAV1, INTU, CABLES1, IFI16, GAL3ST3, CCDC9, NEIL3, MPV17, AMBRA1, LRFN4, EXD2, DNTTIP2, ST3GAL5, AGMAT, NOTUM, ABCE1, IRF2BP1, SERP2, CDIPT, GLOD4, RPA2,
HORMAD2, GORASP1, UBN1, RNF10, SLC30A4, KLHL40, RGS3, CMKLR1, LHFPL1, MGRN1, SERINC1, TBC1D7, ARB2A, USP10, NCEH1, SNX5, CHEK1, RPSA, TRPC5, LYRM1, TOX4, DGLUCY, FBF1, LNX2, BOD1L1,
PTGES3L, PCDHB14, WNT9A, FOXF2, RUBCN, DIMT1, NME4, NQO1, TOGARAM2, HIC1, SH3GL2, ADAM18, UCMA, TMEM68, C2orf69, FKBP8, MON1A, TRPV6, BMP8A, VPS33A, CCDC39, AK9, MYL1, HEBP2, COX20,
TFDP1, PODNL1, NDFIP2, OSBPL10, NAP1L3, EPHA4, SLC14A2, PDCD10, TMOD4, RBM15B, LIG4, MYO3B, TENT2, ZNF524, KMT2E, LRRC32, PSMD3, CCDC169, PGAM5, NCAPH2, FAM167B, SPRED2, RD3, A1CF, UBAC1,
OGA, BRD9, CERCAM, MYOG, NOX3, PODN, ARHGAP32, DCBLD2, SLC9A4, ESRP1, RAC1, GSTM2, RHCG, LRRC2, CNIH4, TMEM255B, OAZ3, SPRED3, BORCS6, CTPS2, FBXL3, TTYH3, SMARCA2, ARHGEF39, TIGD5,
RBFA, FERRY3, TBX4, DYNLL1, RAB10, EFHB, CIT, GDF7, KLHL42, SAMD7, TXNDC15, GRPR, RRAS, ING2, DDX19A, GPBAR1, HGF, TEX26, GRIK3, AKT3, NECAB1, CGGBP1, CDH20, MTX1, GP6,
INSM2, NIBAN1, ZNF366, GRM3, SRARP, ENTREP2, HAUS7, GOPC, UBE2Q1, APOB, SLAMF6, UFL1, IL27, CALHM6, CYB561, ANKRD44, PHYHIPL, EGR2, UBXN1, POLQ, SATB1, RAB6B, AURKB, FBXL18, CNNM1,
RPS19BP1, TMEM44, BHLHE40, OTOA, CYRIB, ANKRA2, MAP10, ZSWIM7, CHURC1, DNM1, CYB561A3, PHF21B, ZNF652, AVPR2, CSNK1D, CYTL1, JSRP1, SRM, GNL3, TTYH1, CHEK2, TMEM247, MID1IP1, PLXND1, TFIP11,
RIPOR1, NYAP2, RTF2, SLC30A1, SLC9A2, TMEM132A, SNX12, LILRB3, KCNT2, MCEMP1, ZNF239, TAF6L, ATP5F1D, YPEL3, UNC13B, PTK7, P4HA1, USP7, GRIN2A, HTRA4, ATP6V1G2, CDC14A, FBXW5, MSL2, PABPC1L,
IFT56, CASP4, IKZF2, SYS1, LYPD8, CTLA4, FAM81A, CCNG1, ARID4B, ZNF436, MED30, HMCN1, ACSS3, ACTR6, DSC1, PXDN, PLA2G4B, CNPY4, PRICKLE3, CENPC, TMEM121B, PTGIS, ADPGK, ZP1, RGS12,
BKGD, GSTK1, UTS2R, MIB2, SLC25A14, DCC, IL13, HOXC13, HIF1A, WDR82, NEURL1B, MISP, NAA20, TRIM44, DDX10, PLAAT5, B3GNT3, ABI1, DENND4A, SPC24, ZNF212, SPSB3, TM9SF3, SPTBN4, TMUB2,
BAG5, LINGO1, STXBP5L, CNTF, UTP14A, ZNF697, CETN2, GAB2, PFN4, FBXW7, GCK, PABPN1L, LRRC8B, RPL7L1, BCL2L11, CNPY3, CTDNEP1, ARHGAP26, TCOF1, APH1A, FYB2, GDF5, SOWAHB, TRPS1, CHAC1,
EXOC3L1, KLHDC1, RIOX1, SIRT7, WARS1, SAMD4B, TOMM22, EEIG1, ATP2B1, FIMP1, ASCC1, CREB3, TBL1X, DCTN6, FABP6, GNPNAT1, DUSP29, CTNND2, UBE2D3, DSC3, OTUD7B, CCT7, MAPK7, C2CD4C, GRK4,
TESMIN, ZMAT2, CDH26, CCNB3, PURB, ATP1A1, CLDN17, SRL, CUX2, DHX37, PER2, PPP4R3B, MNX1, C12orf57, WWTR1, PTPRK, GPR21, DUSP23, SRMS, CAMK1, SARS2, CCDC148, MPIG6B, SIGLEC10, TRAPPC3L,
GSK3B, INHBE, CIB4, IKZF5, FAM241B, TMEM178A, YPEL1, CXCR1, GMEB1, ENY2, A4GALT, CRISPLD1, OXNAD1, NRAS, PTH2R, SEC14L2, LOC728637, ABHD6, SRPK1, RITA1, TUB, SP6, ST6GALNAC1, NFYB, VSIG8,
CERS5, BCAS2, TAFA2, CFAP90, LAMC2, HIF1AN, DENND4C, MEF2C, TMEM98, CLPS, ARL16, DRC4, HECW2, GYPC, DOK5, POFUT4, CDH10, RBPJL, QPCT, TXLNA, FCMR, SPRY4, MIB1, RSPH14, SKIC8,
MYADM, RHBG, LMBRD2, SFRP4, SSB, CXXC4, CIMIP2B, TBCCD1, SNX15, ZDHHC16, CCL3L3, ZNF282, TMIE, IRGQ, PIK3AP1, PURG, PPP1R15B, OXR1, GID8, LEMD3, TUT1, USP53, EPG5, PLPP6, GSPT1,
NOCT, ZDHHC7, DNAAF6, METTL5, TBX3, SLC19A3, ERC2, SATB2, ZBTB10, CDK5RAP3, SLC41A2, PRSS22, POLR3D, IFT22, KLHL30, DEF6, GPR61, PGM2L1, LARP6, OFD1, BLTP3B, RALGAPB, TMEM154, RNF217, ATP13A1,
JAZF1, CBR4, NOL10, TMEM256, FAAH, CCL5, NEURL1, EFHD2, PDE4A, PPP6C, ACP3, C1QTNF4, FANCG, KEL, AIFM2, TRIM33, FAM220A, FAM3C, C6orf141, CCNYL1, EMC2, MCU, SLC4A10, FAM53C, GLP2R,
DUSP4, MPP2, SLC22A1, BAZ1A, NPAS2, CFAP184, MXD1, HR, STK38, PSMB3, PCNX1, ZFP92, DLG1, TMEM38A, MICAL2, PRPF38A, ABR, SMTNL1, FETUB, R3HDM4, ZNF655, NFKBID, METTL23, CDT1, SCN11A,
NEIL2, COA5, RBFOX2, C11orf86, GPR143, ALG10, TMEM60, ZNF777, GPR160, KDELR1, LTB, RAD23B, NCOA2, MFSD11, SFMBT1, XKR7, TAL2, ZBTB16, MTBP, JAG2, PLIN2, MSL3

Low expression (778):
ZNF205, BATF3, STOML2, PWP1, POC1B, UQCRC2, SCPEP1, ACTL7B, TSPAN7, SKP1, PADI2, RBBP6, SAMHD1, GSTCD, SCN10A, SYCP2, ASB11, AMTN, CD5L, MMEL1, PRPSAP2, SFPQ, PEX6, SLC2A1, DYNC1H1,
ENTPD1, ANGEL2, IL27RA, GTF2I, OR2AG1, UBE2V1, IFT122, UGT2A3, DNAJB4, RPL14, ABCA2, NANS, LMO7, RBM5, OSTC, RTL3, SLC5A8, SLC24A4, DFFA, NHERF2, DLEC1, TMBIM1, UPK3BL1, RBBP5, TREX1,
GP1BA, ASH1L, CEP164, NTF4, MS4A7, POLR2B, PTTG1IP, TEX46, WDR46, LY6G6D, RASSF9, STON2, CPSF3, ZNF2, VCL, CTNNAL1, TMEM143, IDH2, NFATC1, SLC7A6, ASPNAT, PKD2L2, RNF216, MIMS1, CHGB,
ACADSB, KIAA0040, FLT1, EMC6, ANO1, MZT2A, MTR, TMEM186, ALDH1L1, PBK, WDR55, CD248, RAB21, ITGA9, MAEL, ERLIN1, FAH, BOLL, ETNK1, ARHGDIB, ATOX1, SIGLEC8, MOK, EIF5, MYCBPAP,
ADAMTS10, OVCA2, TMF1, PIK3R4, FBXO5, GNG7, RBL2, SH2D6, TMEM215, PLCE1, ATP1A4, C8orf58, MOSMO, SLFN12L, TCIRG1, PPP2R1A, TOR4A, OR11H6, DNAH8, SMARCD3, SLC25A17, TRNT1, OR8I2, OGFOD3, HAPLN2,
MPEG1, LONP2, TAFA4, KCTD10, TNFSF14, GPAT3, PLEKHA1, SBNO2, ZFHX3, DDX5, C1GALT1, CYP2E1, SLC9A8, RPL19, RIC8B, SLC25A5, HDGF, RTRAF, WBP1, SLC6A4, LRCOL1, LAG3, PYCR1, FBP1, GSTZ1,
RAB13, CYP2C18, RELB, SAT1, TTC16, TKT, EXOSC5, TCF7L1, TIMM29, PI4K2B, FFAR4, CEP120, NPC2, FPGS, FAM221B, PNKP, SHLD1, TVP23A, UVSSA, LRP2, CPSF1, RWDD3, HAUS1, CTRL, PKN2,
KDM4B, TM4SF20, ACTR5, ZNF276, PRMT6, VARS1, MAP6D1, TAS1R3, FIG4, FKBP9, C20orf141, SYNGR4, AP1S3, ZHX1, NRIP2, CNDP1, ATRAID, NR2C2AP, EVI2B, AVPI1, EIF4G1, BAMBI, MED28, ARMC7, CD82,
SCG2, UBE2L3, UQCRC1, DNAI2, NUP93, GLB1L, SSRP1, DHFR, BICRA, GPR75, SLC1A7, AP4M1, SMG9, AHSG, IMPG2, HOOK3, MPND, SLC39A2, TASP1, MMP1, PHF2, ARHGEF2, GABRG1, MRPS22, CLEC14A,
ATP23, CCDC127, LRRC36, PHAX, ADAM28, PDGFRL, PPY, GOLGB1, SYK, PDGFD, INTS9, SULF1, KASH5, ITM2A, UBE2Z, KERA, PKNOX1, CASKIN2, INPP5A, KRT26, TRIM50, ANKRD23, CALR3, DNHD1, ZC3H11D,
RHOB, SAR1B, CACNA1C, FAM209B, MRPS5, PIGY, NDUFAF7, PLP2, COLEC12, CMPK1, RTL8C, FASTKD3, RAP2C, ACTR1A, MUSK, ESPL1, NT5C3A, TMEM79, LDLR, MUM1, DBR1, NSUN2, PTBP2, PLA1A, SNX3,
SPAG7, ARHGEF1, SFR1, CCNDBP1, TMEM219, ATP1B3, RRH, CYP1B1, TRIM31, HADHA, SLC35A3, LDB1, CSDC2, WDFY1, DECR1, LRRC20, UBE2T, AAMP, CATSPER2, C14orf39, APP, POU4F1, USP18, SLC30A9, SALL4,
SYTL5, MXRA8, SH3BP5, SERINC5, MMP7, GDPD4, SNX20, MTOR, OAS3, DNM2, CACHD1, RHOC, DNAJC24, SLC38A10, RIT2, MSANTD3, NAT1, FBXO8, MARCHF8, SETD7, PRC1, RALA, MYOC, TMX3, FHIP2A,
KLF7, OC90, DERL3, MYO1D, NXNL2, ZNRF4, MROH7, BBC3, NLRP9, IZUMO1, SLC15A5, DSCC1, CD8B, SNAPC4, ALS2CL, ATG2B, SLC27A4, ABHD4, BCL2L1, SCRN2, PRSS50, HUWE1, SLC30A10, ZBTB7C, TNRC6A,
TCHP, ATP2C1, PRSS41, PPP4C, MBNL2, SPATA33, ACRV1, TROAP, WNT1, FIBP, CBLIF, TELO2, SPTSSA, DYNC2H1, CASR, TEDDM1, DENND2B, DSP, WDR81, COL4A5, PAPPA2, DDX52, OR1M1, RASSF8, KPNA7,
ENPP4, DDX17, HADHB, TMCO1, DDX19B, HSPB8, ACADS, NBAS, AK8, TAS2R31, LAMP2, CLOCK, CACNG4, ABCA3, DBNDD2, TRAPPC2L, NAV1, PNRC1, NDE1, LRRC30, LPIN1, RAD51D, SARS1, SLC34A1, PCBP3,
ATP2A2, ADAMTS13, PPP4R1, MORN3, MFSD6L, LIN7C, PSEN1, NANP, GPX7, DYRK1A, RENBP, PHLDB2, GPI, CES5A, FZD1, CAP1, GPRC5B, DLX1, SLC37A2, DHRS13, GPX1, NHP2, CHAF1A, PCGF2, OASL,
SEPTIN4, FZD8, PLD1, SKIDA1, IDUA, REEP4, CTSS, ST7, SLC10A5, ZNF275, AGPAT4, LPO, RHOBTB3, RAB3GAP2, PAPOLB, TMEM8B, BCL6B, S1PR2, NAA80, MXD3, LINGO4, TMEM94, SMARCAL1, SEPHS1, UPK1B,
SLC39A13, LY6D, COA8, PCOLCE2, PNP, CLDND1, MRC1, GLYAT, OR52B2, GLO1, AXIN1, ATRX, BMP6, B3GALT5, ZBTB12, PIK3CA, FRRS1, GPR101, EFEMP1, PCSK6, AMFR, RFX6, PHB1, SURF4, TRMU,
FITM1, ARHGAP22, NEK3, PSTPIP2, MICAL3, TRPM7, MRPS15, DNAH1, TNFSF13B, RAD54B, PDGFRB, TMEM139, ADAMTS18, SFT2D2, PCBD1, MAPKBP1, KIRREL2, PNPLA6, ACTL9, SARDH, ODF2L, NAPEPLD, LRRC49, GLRB, ATF6,
FCHSD1, SLC25A12, ODF4, OR10A2, MRPL19, RBP3, TEFM, ITGB1, SSR1, PDK4, FAM162A, CCL11, MRPL20, LRSAM1, SOX10, GNAS, TARS2, REG4, SERTAD4, ADGRE1, COX4I1, KLHL24, RBPMS, SLC26A3, TUBGCP3,
DYNC2I1, TAPBP, CCR6, ARMH4, LSP1, FERMT3, GRM1, PDHA1, PRDM14, GATA2, HES3, WDPCP, KCTD8, RFX1, RACK1, ASPDH, PREPL, ELOVL4, CLCA2, CLPSL2, COL11A1, CITED1, ZNF692, FRS2, REPS1,
GJB1, SULT2B1, LHFPL3, SLC6A15, STAMBPL1, CTC1, TIMCC, BCAN, BIRC3, TOP3B, UFC1, ECSIT, PLD5, SLC16A4, TSR2, RNF103, PAPSS1, FAM217B, UCK2, SGMS1, TMEM14C, BRMS1L, CD247, POP7, ITGB1BP2,
VIM, USP50, DCST1, ENTPD2, RPS11, C5orf15, SOD3, TMEM184B, IMMP2L, IP6K2, MIP, MSI1, NECAP1, AZGP1, GIGYF2, ST8SIA1, VPS4B, SIM1, ZBTB5, CETN1, BNC2, ZFR, HDDC2, ARHGAP6, S100B,
VWF, GBP2, DCLRE1B, ALMS1, BTBD16, FABP3, CEP63, EXOC3L2, ADGRG1, SRPRB, TEX11, ALX1, VAT1, TBXA2R, ZNF454, RPS17, CENPF, AMD1, SREBF1, CHST3, ZFHX4, TSN, UBE2J1, SPARC, NCOA4,
ALDH1A2, NIPA2, PDC, NPFFR2, NPBWR1, BPNT2, BCAT2, SYPL1, ACHE, ASB9, ATAD5, VMP1, MSANTD4, HTT, ASCC2, SNED1, COQ7, TAF4B, TMEM61, ARID1A, SMS, SRP72, CRAT, ANLN, WNK1,
ACSM5, RASA1, CD74, COX19, CDHR4, TAS2R1, BLCAP, RPS2, BPHL, CD164, KCNA1, KANK1, SLCO3A1, ALDOC, ELOVL3, NOTCH3, RGS9BP, LMOD2, CYP51A1, DYNLT2B, WBP4, TTLL12, KBTBD3, CEP41, CISD2,
PGLYRP1, RBM4, KRT13, MMACHC, DTD1, UBR4, GFAP, SLC38A1, TAS2R10, PLIN3, TBX6, MMP15, AMY2B, IDE, FRYL, P2RX6, COL1A2, CLK1, AAR2, NUDT7, MAOA, EBP, EBF3, ECH1, PPIH,
SLC26A5, ATP6V0A2, ZNF507, MARK4, STYXL1, SPP1, TREX2, MBNL1, TAOK2, FAM114A2, SYT8, TBC1D9B, MEIOB, TRIM36, FILIP1L, KLF1, PXYLP1, PKIG, RAB31, KIF17, TCERG1L, ZCRB1, TESK1, OR10S1, GLE1,
SGPP1, RSPO1, RIT1, PIAS2, ARHGAP36, RPAIN, PPARGC1A, SMIM3, ZSWIM9, METAP1D, SKAP1, BBS5, REG1B, ITPK1, SPESP1, HDAC8, L3MBTL4, ASPN, ADORA3, KIF12, AP2A1, AFF4, PFDN5, METTL14, KCTD9,
PSAT1, PCMTD1, COL6A6, TFPI, DNMT3B, RNASET2, MROH6, BRD10, PTDSS2, IER3IP1, DCSTAMP, ATP5PB, KAT2B, NFATC2, UBN2, ARMCX6, NOL12, PRSS21, SCARB2, LOC100129924, ASB14, PHACTR3, RAD9A, CCDC177, GJA8,
OAS1, SMPD2, CTPS1
